Organism: Homo sapiens
Source: DGIdb

Targets (8):
- GMNN (geminin DNA replication inhibitor): DTC
- EHMT2 (euchromatic histone lysine methyltransferase 2): DTC
- PPARD (peroxisome proliferator activated receptor delta): DTC
- HTT (huntingtin): DTC
- AR (androgen receptor): DTC
- NFE2L2 (NFE2 like bZIP transcription factor 2): DTC
- VDR (vitamin D receptor): DTC
- ALDH1A1 (aldehyde dehydrogenase 1 family member A1): DTC

Compound: BIS(DIMETHYLAMINETHIOCARBONYL)MONOSULFIDE
